GO term: regulation of synaptic vesicle lumen acidification
Species: Homo sapiens
Database: Gene Ontology annotations
Description: Any process that modulates the frequency, rate or extent of synaptic vesicle lumen acidification.
Identifier: GO:1901546
Synonyms: regulation of synaptic vesicle lumen pH reduction; regulation of synaptic vesicle lumen proton loading
Parent terms: is a regulation of proton transport
Regulates: regulates synaptic vesicle lumen acidification
Aspect: biological process
Evidence codes: IBA biological aspect of ancestor

Genes annotated directly (1):
- DMXL2 (Dmx like 2): involved in, IBA
